GO term: CX3C chemokine receptor binding
Species: Rattus norvegicus
Database: Gene Ontology annotations
Description: Binding to a CX3C chemokine receptor.
Identifier: GO:0031737
Synonyms: fractalkine receptor binding
Parent terms: is a chemokine receptor binding
Aspect: molecular function
Evidence codes: ISO sequence orthology; ISS sequence or structural similarity

Genes annotated directly (2):
- Cx3cr1 (C-X3-C motif chemokine receptor 1): enables, ISO
- Cx3cl1 (C-X3-C motif chemokine ligand 1): enables, ISS; ISO
